posterior pancreatic bud
Danio rerio, ZFIN single-gene phenotypes, by affected structure or process

Pancreatic bud that forms dorsal and adjacent to the developing intestine.

Identifier: ZFA:0001370
Synonyms: caudal anlage; dorsal pancreatic anlage
Parent terms: is a pancreatic bud
Aspect: zebrafish anatomy

Genes whose perturbation gives this phenotype (7):
- fscn1a (fascin actin-bundling protein 1a): (decreased amount) TU + MO1-fscn1a ZDB-PUB-160823-6; (absent) TU + MO1-fscn1a ZDB-PUB-160823-6
- mnx1 (motor neuron and pancreas homeobox 1): (has fewer parts of type pancreatic B cell) AB + MO1-mnx1 ZDB-PUB-111026-6; (has fewer parts of type pancreatic B cell) AB + MO2-mnx1 ZDB-PUB-111026-6; (has extra parts of type pancreatic A cell) AB + MO2-mnx1 ZDB-PUB-111026-6; 2 more
- isl1a (ISL LIM homeobox 1a): (lacks parts or has fewer parts of type insulin secreting cell) isl1a<sa29/sa29> ZDB-PUB-130408-12; (lacks parts or has fewer parts of type somatostatin secreting cell) isl1a<sa29/sa29> ZDB-PUB-130408-12
- yap1 (Yes1 associated transcriptional regulator): (decreased size) WT + MO1-yap1 ZDB-PUB-150711-17
- fhl1b (four and a half LIM domains 1b): (increased distribution) WT + MO1-fhl1b + MO2-fhl1b ZDB-PUB-160205-2; (increased distribution) zf5Tg + MO1-fhl1b + MO2-fhl1b ZDB-PUB-160205-2
- pdx1 (pancreatic and duodenal homeobox 1): (decreased size) WT + MO1-pdx1 ZDB-PUB-111114-14
- dachb (dachshund b): (endocrine cell decreased amount) WT + MO2-dachb ZDB-PUB-101011-2
